single-stranded telomeric DNA binding (GO:0043047)
Homo sapiens, miEAA, GO Annotations indirect mature

microRNAs (146):
hsa-let-7c-3p, hsa-let-7e-5p, hsa-let-7f-5p, hsa-miR-103a-3p, hsa-miR-107, hsa-miR-1182, hsa-miR-1224-3p, hsa-miR-124-3p, hsa-miR-1252-3p, hsa-miR-1260b, hsa-miR-1277-5p, hsa-miR-1296-5p, hsa-miR-1301-3p, hsa-miR-1304-3p, hsa-miR-130b-5p, hsa-miR-1323, hsa-miR-133a-5p, hsa-miR-134-5p, hsa-miR-138-5p, hsa-miR-139-3p, hsa-miR-140-3p, hsa-miR-145-5p, hsa-miR-15a-5p, hsa-miR-15b-5p, hsa-miR-16-5p,
hsa-miR-187-5p, hsa-miR-190a-3p, hsa-miR-191-5p, hsa-miR-195-5p, hsa-miR-197-3p, hsa-miR-204-5p, hsa-miR-211-5p, hsa-miR-2115-3p, hsa-miR-221-3p, hsa-miR-222-3p, hsa-miR-223-5p, hsa-miR-27b-3p, hsa-miR-29b-1-5p, hsa-miR-29b-2-5p, hsa-miR-302a-5p, hsa-miR-30a-5p, hsa-miR-30c-5p, hsa-miR-31-5p, hsa-miR-3118, hsa-miR-3149, hsa-miR-3150b-3p, hsa-miR-3156-5p, hsa-miR-3160-5p, hsa-miR-3164, hsa-miR-3185,
hsa-miR-329-3p, hsa-miR-335-3p, hsa-miR-339-5p, hsa-miR-33a-3p, hsa-miR-340-5p, hsa-miR-3529-3p, hsa-miR-361-5p, hsa-miR-362-3p, hsa-miR-374a-3p, hsa-miR-3941, hsa-miR-410-3p, hsa-miR-412-5p, hsa-miR-424-5p, hsa-miR-4261, hsa-miR-4446-5p, hsa-miR-4477a, hsa-miR-4496, hsa-miR-4501, hsa-miR-4524b-3p, hsa-miR-4539, hsa-miR-4639-3p, hsa-miR-4640-5p, hsa-miR-4641, hsa-miR-4666a-5p, hsa-miR-4689,
hsa-miR-4709-3p, hsa-miR-4724-5p, hsa-miR-4726-5p, hsa-miR-4727-5p, hsa-miR-4753-3p, hsa-miR-4755-5p, hsa-miR-4762-5p, hsa-miR-4768-5p, hsa-miR-4769-3p, hsa-miR-4784, hsa-miR-4786-3p, hsa-miR-485-3p, hsa-miR-493-5p, hsa-miR-497-5p, hsa-miR-4999-3p, hsa-miR-5006-3p, hsa-miR-5011-5p, hsa-miR-5091, hsa-miR-5092, hsa-miR-5093, hsa-miR-511-3p, hsa-miR-511-5p, hsa-miR-539-3p, hsa-miR-539-5p, hsa-miR-544a,
hsa-miR-548c-3p, hsa-miR-548e-5p, hsa-miR-548o-3p, hsa-miR-548v, hsa-miR-551b-5p, hsa-miR-552-5p, hsa-miR-5582-3p, hsa-miR-5584-5p, hsa-miR-570-3p, hsa-miR-574-5p, hsa-miR-580-3p, hsa-miR-603, hsa-miR-604, hsa-miR-6131, hsa-miR-615-3p, hsa-miR-623, hsa-miR-647, hsa-miR-6762-3p, hsa-miR-6762-5p, hsa-miR-6794-3p, hsa-miR-6809-3p, hsa-miR-6817-5p, hsa-miR-6820-3p, hsa-miR-6830-3p, hsa-miR-6832-3p,
hsa-miR-6833-3p, hsa-miR-6835-3p, hsa-miR-6838-5p, hsa-miR-6842-3p, hsa-miR-6845-5p, hsa-miR-6858-5p, hsa-miR-6863, hsa-miR-6867-5p, hsa-miR-708-3p, hsa-miR-7113-5p, hsa-miR-7158-3p, hsa-miR-766-5p, hsa-miR-7702, hsa-miR-7843-3p, hsa-miR-8066, hsa-miR-8068, hsa-miR-8485, hsa-miR-877-3p, hsa-miR-892a, hsa-miR-92a-3p, hsa-miR-944
